inflammatory response (M33)
Homo sapiens, Blood transcription modules (Li and others, 2014)

Genes (11):
- AIF1 (allograft inflammatory factor 1)
- APOBR (apolipoprotein B receptor)
- ARRB2 (arrestin beta 2)
- CARD9 (caspase recruitment domain family member 9)
- FCER1G (Fc epsilon receptor Ig)
- GPX1 (glutathione peroxidase 1)
- STAB1 (stabilin 1)
- TBC1D8 (TBC1 domain family member 8)
- TLR4 (toll like receptor 4)
- TNFSF13 (TNF superfamily member 13)
- TYROBP (transmembrane immune signaling adaptor TYROBP)
